Set: dysfunctional
Species: Homo sapiens
Database: Harmonizome dataset GeneRIF Biological Term Annotations
Set type: biological term
Association: gene-biological term associations from literature-supported statements describing functions of genes
Measurement: association by literature curation

Genes (120):
TLR1 VEGFA CX3CR1 LMNA MIR17 FOXC1 APOC3 REST F7 FST CASP8 OXTR PHB1 PLAT F9 TERC PINK1 COMT ST3GAL3 GLS PEX7 CTLA4 TREX1 MIR204 SERPINA1
CYP2D6 HAVCR2 NOS3 PRKN PLK2 ABCG2 TINF2 HDLC3 DCT HTR1B ADAM19 HMOX1 PTGIR TYRP1 DKK1 MIR106B MMP2 FGA CLN6 HMOX2 SP1 MUTYH CIP2A TP53 SCARB1
TLR4 LRPPRC CORIN MYC IL1RN SREBF1 IL1A VTCN1 BDNF KLF2 TFAM ATR RTN4R ACD MMP9 STX4 CALB1 ADIPOQ APP BCL2 ATM KCNQ1 KDR TLR2 BRCA1
PDCD1 RAD51 PPARGC1A AMPD1 CAV3 S100A10 CFTR SIGLEC7 SCNN1A MITF TLR9 PRKG1 CUL4A CES1 CYP24A1 TYR NPPB SCNN1G NKX2-5 TBX21 TERT TNFAIP3 NEIL1 SIRT1 SCNN1B
CADM1 SAA2 ESR1 CXCR4 MIR379 KCNH2 HTT APOA1 IGF1 CDC25C SFTPC SFTPB HLA-DOA GJC2 SLC6A4 EDN1 MTOR FAAH ERG SCN1A
